# RO0317621-000

Organism: Homo sapiens
Source: Probes & Drugs

Targets (17):
- PRKCQ (protein kinase C theta): biochemical pActivity 7.06
- TBK1 (TANK binding kinase 1): biochemical pActivity 5.78
- GSK3B (glycogen synthase kinase 3 beta): inhibitor; biochemical pActivity 6.26
- PRKCD (protein kinase C delta): biochemical pActivity 7.06
- PRKACA (protein kinase cAMP-activated catalytic subunit alpha): biochemical pActivity 5.08
- PRKCG (protein kinase C gamma): biochemical pActivity 7.06
- PRKCZ (protein kinase C zeta): biochemical pActivity 7.06
- GSK3A (glycogen synthase kinase 3 alpha): inhibitor; biochemical pActivity 6.37
- DCTPP1 (dCTP pyrophosphatase 1): inhibitor; biochemical pActivity 5.7
- PGK1 (phosphoglycerate kinase 1): inhibitor; biochemical pActivity 7.56
- PRKCA (protein kinase C alpha): biochemical pActivity 7.06
- PRKCH (protein kinase C eta): biochemical pActivity 7.06
- HSPE1 (heat shock protein family E (Hsp10) member 1): inhibitor; biochemical pActivity 7.28
- PRKCE (protein kinase C epsilon): biochemical pActivity 7.06
- PRKCB (protein kinase C beta): biochemical pActivity 7.06
- PKM (pyruvate kinase M1/2): inhibitor; biochemical pActivity 5.93
- HSP90AA1 (heat shock protein 90 alpha family class A member 1): inhibitor; biochemical pActivity 6.86
